Conilurus penicillatus: curated Gene Ontology annotations
Source: UniProt-GOA
Evidence codes: ISS sequence or structural similarity

cytochrome-c oxidase activity (molecular function, GO:0004129)
- MT-CO2 (Cytochrome c oxidase subunit 2): enables, ISS; contributes to, ISS

mitochondrial inner membrane (cellular component, GO:0005743)
- MT-CO2: located in, ISS

respiratory chain complex IV (cellular component, GO:0045277)
- MT-CO2: part of, ISS
